Organism: Homo sapiens
Source: Enrichr library BioPlex 2017
Set type: proteins that physically interact with the named protein or belong to its complex
Resource: http://bioplex.hms.harvard.edu/

Genes (10):
- CAVIN1 (caveolae associated protein 1)
- CFP (complement factor properdin)
- COPS8 (COP9 signalosome subunit 8)
- CUL4A (cullin 4A)
- CUL4B (cullin 4B)
- GLMN (glomulin)
- KHDRBS2 (KH RNA binding domain containing, signal transduction associated 2)
- LOC100290337
- PDK1 (pyruvate dehydrogenase kinase 1)
- TGIF2LY (TGFB induced factor homeobox 2 like Y-linked)

Set: CRBN
